Gene list: cementum
Species: Homo sapiens
Database: Harmonizome dataset TISSUES Text-mining Tissue Protein Expression Evidence Scores
Description: The bonelike rigid connective tissue covering the root of a tooth from the cementoenamel junction to the apex and lining the apex of the root canal, also assisting in tooth support by serving as attachment structures for the periodontal ligament. (BRENDA Tissue and Enzyme Source Ontology, BTO_0002525)
Set type: tissue
Association: protein-tissue associations from automated text-mining of biomedical literature
Measurement: association by text-mining

Genes (119):
- HACD1 (3-hydroxyacyl-CoA dehydratase 1)
- IBSP (integrin binding sialoprotein)
- CEMP1 (cementum protein 1)
- AMELX (amelogenin X-linked)
- SPP1 (secreted phosphoprotein 1)
- AMELY (amelogenin Y-linked)
- HEBP1 (heme binding protein 1)
- BGLAP (bone gamma-carboxyglutamate protein)
- BMP2 (bone morphogenetic protein 2)
- ALPL (alkaline phosphatase, biomineralization associated)
- ALPG (alkaline phosphatase, germ cell)
- ALPP (alkaline phosphatase, placental)
- AMBN (ameloblastin)
- NOTCH1 (notch receptor 1)
- FMOD (fibromodulin)
- RUNX2 (RUNX family transcription factor 2)
- DSPP (dentin sialophosphoprotein)
- BMP7 (bone morphogenetic protein 7)
- GDF5 (growth differentiation factor 5)
- BGN (biglycan)
- FN1 (fibronectin 1)
- ENAM (enamelin)
- SPON1 (spondin 1)
- MUL1 (mitochondrial E3 ubiquitin protein ligase 1)
- ACP3 (acid phosphatase 3)
- TNFRSF11B (TNF receptor superfamily member 11b)
- PARP8 (poly(ADP-ribose) polymerase family member 8)
- DCN (decorin)
- ENPP1 (ectonucleotide pyrophosphatase/phosphodiesterase 1)
- LUM (lumican)
- SP7 (Sp7 transcription factor)
- PARP6 (poly(ADP-ribose) polymerase family member 6)
- GDF7 (growth differentiation factor 7)
- MGP (matrix Gla protein)
- TNFSF11 (TNF superfamily member 11)
- BMP3 (bone morphogenetic protein 3)
- SPTA1 (spectrin alpha, erythrocytic 1)
- PHEX (phosphate regulating endopeptidase X-linked)
- FGF2 (fibroblast growth factor 2)
- PDGFB (platelet derived growth factor subunit B)
- SOST (sclerostin)
- MGAM (maltase-glucoamylase)
- MMD (monocyte to macrophage differentiation associated)
- SPARC (secreted protein acidic and cysteine rich)
- TUFT1 (tuftelin 1)
- MMP20 (matrix metallopeptidase 20)
- TGFB1 (transforming growth factor beta 1)
- ASPN (asporin)
- MCAM (melanoma cell adhesion molecule)
- BMP4 (bone morphogenetic protein 4)
- FDCSP (follicular dendritic cell secreted protein)
- BMP6 (bone morphogenetic protein 6)
- DPM1 (dolichyl-phosphate mannosyltransferase subunit 1, catalytic)
- DLX3 (distal-less homeobox 3)
- VCAN (versican)
- GLDN (gliomedin)
- NT5M (5',3'-nucleotidase, mitochondrial)
- PRG2 (proteoglycan 2, pro eosinophil major basic protein)
- TNC (tenascin C)
- COL1A1 (collagen type I alpha 1 chain)
- CHD3 (chromodomain helicase DNA binding protein 3)
- PCNA (proliferating cell nuclear antigen)
- PTH (parathyroid hormone)
- SMARCA4 (SWI/SNF related BAF chromatin remodeling complex subunit ATPase 4)
- SMARCA2 (SWI/SNF related BAF chromatin remodeling complex subunit ATPase 2)
- IGF1 (insulin like growth factor 1)
- NAT10 (N-acetyltransferase 10)
- FBXO8 (F-box protein 8)
- TERT (telomerase reverse transcriptase)
- ITGB5 (integrin subunit beta 5)
- KRT19 (keratin 19)
- ERCC6 (ERCC excision repair 6, chromatin remodeling factor)
- ANKH (ANKH inorganic pyrophosphate transport regulator)
- AMTN (amelotin)
- NOG (noggin)
- CA6 (carbonic anhydrase 6)
- BCAN (brevican)
- AHSG (alpha 2-HS glycoprotein)
- KLK4 (kallikrein related peptidase 4)
- S100A4 (S100 calcium binding protein A4)
- SEBOX (SEBOX homeobox)
- NES (nestin)
- FGF23 (fibroblast growth factor 23)
- DKK1 (dickkopf Wnt signaling pathway inhibitor 1)
- VEGFB (vascular endothelial growth factor B)
- MFAP2 (microfibril associated protein 2)
- YJU2B (YJU2 splicing factor homolog B)
- FGF1 (fibroblast growth factor 1)
- LHX8 (LIM homeobox 8)
- SLC4A2 (solute carrier family 4 member 2)
- FAM20C (FAM20C golgi associated secretory pathway kinase)
- COL14A1 (collagen type XIV alpha 1 chain)
- WNT3A (Wnt family member 3A)
- TNMD (tenomodulin)
- TECR (trans-2,3-enoyl-CoA reductase)
- DKK2 (dickkopf Wnt signaling pathway inhibitor 2)
- CALCB (calcitonin related polypeptide beta)
- TNKS (tankyrase)
- CSHL1 (chorionic somatomammotropin hormone like 1)
- MMP1 (matrix metallopeptidase 1)
- CD44 (CD44 molecule (IN blood group))
- PTHLH (parathyroid hormone like hormone)
- TICAM2 (TIR domain containing adaptor molecule 2)
- BMP8B (bone morphogenetic protein 8b)
- KCNK6 (potassium two pore domain channel subfamily K member 6)
- PSAT1 (phosphoserine aminotransferase 1)
- NFIC (nuclear factor I C)
- KHDRBS3 (KH RNA binding domain containing, signal transduction associated 3)
- OAZ1 (ornithine decarboxylase antizyme 1)
- STATH (statherin)
- CALCA (calcitonin related polypeptide alpha)
- BMP5 (bone morphogenetic protein 5)
- TNXA (tenascin XA (pseudogene))
- TNXB (tenascin XB)
- FBN1 (fibrillin 1)
- SHKBP1 (SH3KBP1 binding protein 1)
- SLC25A3 (solute carrier family 25 member 3)
- BDNF (brain derived neurotrophic factor)
- LOX (lysyl oxidase)
